# syntaxin-1 binding (GO:0017075)

Organism: Rattus norvegicus
Source: miEAA, GO Annotations indirect mature

microRNAs (5):
- rno-miR-128-3p
- rno-miR-146a-5p
- rno-miR-292-5p
- rno-miR-30a-5p
- rno-miR-30e-5p
